# 2-C-methyl-D-erythritol 2,4-cyclodiphosphate synthase activity

Organism: Escherichia coli K-12
Source: Gene Ontology annotations
Aspect: molecular function
Evidence codes: EXP inferred from experiment; IBA biological aspect of ancestor; IDA direct assay; IEA electronic annotation

Catalysis of the reaction: 4-CDP-2-C-methyl-D-erythritol 2-phosphate = 2-C-methyl-D-erythritol 2,4-cyclic diphosphate + CMP.

Genes annotated directly (1):
- ispF (2-C-methyl-D-erythritol 2,4-cyclodiphosphate synthase): enables, IDA PMID:10694574; EXP PMID:22839733; IEA; IBA

Identifier: GO:0008685
Synonyms: MECP synthase activity
Parent terms: is a phosphorus-oxygen lyase activity
